Organism: Mus musculus
Source: Gene Ontology annotations
Aspect: biological process
Evidence codes: IEA electronic annotation; IMP mutant phenotype; ISO sequence orthology; ISS sequence or structural similarity

Genes annotated directly (3):
- Syt7 (synaptotagmin VII): involved in, IMP PMID:16982801; IMP PMID:18539119; ISS; ISO; 1 more
- Arl8b (ADP-ribosylation factor-like 8B): involved in, ISS; IEA; ISO
- Syt11 (synaptotagmin XI): involved in, IMP (occurs in astrocyte; part of plasma membrane repair) PMID:26450452

GO term: calcium ion regulated lysosome exocytosis
The process of secretion by a cell that results in the release of intracellular molecules contained within a lysosome by fusion of the vesicle with the plasma membrane of a cell, induced by a rise in cytosolic calcium-ion levels.
Identifier: GO:1990927
Parent terms: is a calcium-ion regulated exocytosis
